# regulation of respiratory gaseous exchange

Organism: Danio rerio
Source: Gene Ontology annotations
Aspect: biological process
Evidence codes: IMP mutant phenotype

Any process that modulates the frequency, rate or extent of the process of gaseous exchange between an organism and its environment.

Genes annotated directly (1):
- hmox1a (heme oxygenase 1a): acts upstream of or within, IMP PMID:27581810

Further genes annotated to more specific terms (1):
tshz3a

Identifier: GO:0043576
Parent terms: is a regulation of multicellular organismal process
Regulates: regulates respiratory gaseous exchange by respiratory system
Child terms with annotated genes: regulation of respiratory system process (1)
